Relations of Homo sapiens MAMSTR in curated interaction databases, through Pathway Commons

MAMSTR interacts with MYOCD (HPRD) [PMID 16818234].